# TTT Hsp90 cochaperone complex

Organism: Sus scrofa
Source: Gene Ontology annotations
Aspect: cellular component
Evidence codes: IBA biological aspect of ancestor; IEA electronic annotation

A Hsp90 cochaperone complex acting as an adapter between Hps90 and its substrates, members of the PIKK kinase family.

Genes annotated directly (3):
- TTI2 (TELO2 interacting protein 2): part of, IEA; IBA
- TTI1 (TELO2 interacting protein 1): part of, IEA
- TELO2 (telomere maintenance 2): part of, IEA

Identifier: GO:0110078
Synonyms: Tel2-Tti1-Tti2; TELO2-TTI1-TTI2; Triple T complex; TTT complex
Parent terms: is a protein-containing complex
